scavenger receptor activity
Drosophila melanogaster, Gene Ontology annotations

Combining with any modified low-density lipoprotein (LDL) or other polyanionic ligand and delivering the ligand into the cell via endocytosis. Ligands include acetylated and oxidized LDL, Gram-positive and Gram-negative bacteria, apoptotic cells, amyloid-beta fibrils, and advanced glycation end products (AGEs).

Identifier: GO:0005044
Parent terms: is a cargo receptor activity
Aspect: molecular function
Evidence codes: IBA biological aspect of ancestor; IDA direct assay; IEA electronic annotation; IMP mutant phenotype; ISS sequence or structural similarity; TAS traceable author statement

Genes annotated directly (6):
- crq (croquemort): enables, IBA; ISS PMID:8630729
- drpr (draper): enables, IEA; IBA
- eater (eater): enables, IDA PMID:16239149
- emp (epithelial membrane protein): enables, IMP (has input serp; part of receptor-mediated endocytosis; has input verm; part of receptor-mediated endocytosis) PMID:37706489; IEA; IBA
- ninaD (neither inactivation nor afterpotential D): enables, IMP PMID:12136129; IBA; ISS PMID:12136129
- Sr-CI (Scavenger receptor class C, type I): enables, TAS PMID:10758400; TAS PMID:11991836; IDA PMID:7732030

Genes annotated directly: enables, IBA (11):
CG10345, CG2736, CG31741, CG3829, CG40006, CG7227, dsb, pes, santa-maria, Snmp1, Snmp2
